Gene set: colonic epithelium cell line
Species: Homo sapiens
Database: Harmonizome dataset TISSUES Text-mining Tissue Protein Expression Evidence Scores
Set type: tissue
Association: protein-tissue associations from automated text-mining of biomedical literature
Measurement: association by text-mining

Genes (129):
APC, CA7, STRADB, CXCL8, VWA5A, RABGAP1, ADAM19, TAF12, TNF, GUCA2A, PRKCB, FUBP1, IL10RB, IL22RA2, IL1B, IL1A, CHST4, GNGT1, RETREG1, KRTAP11-1, MACC1, STX2, MIR26B, NISCH, STX1A,
SRC, ICAM1, SLC5A2, PTP4A1, TLR3, IL22, MIR27B, TNFAIP2, KHK, GRPR, IL13, VIP, NR3C2, SLC28A2, CAMP, CCL23, CXCL5, CCL20, PTK6, ADAM17, AKT1, PSMD4, PRDX4, GPR135, IL22RA1,
NMBR, CHFR, CLDN4, PIK3C3, AQP3, TNNT1, JUND, SIRT5, CCN4, PTPRJ, HSD17B3, MMP7, NOX1, TACR1, ATR, TSC22D3, HSD11B2, ARSB, CKAP2, DSG2, HSD17B1P1, ST8SIA2, SLC29A2, TEK, CXCL3,
HSD17B2, CDC20, STS, ADAM9, ST6GAL1, TJP1, ARSA, CALCOCO2, IFITM2, BCAR1, DSE, A4GALT, GCNT2, SMAD4, CD4, HGF, JUNB, GNAQ, CDH1, ARSH, IL10, GRP, TLR4, CFTR, NMB,
SCP2, CALM2, CALM3, CALM1, CD58, SPI1, SCNN1G, CFB, AK6, CBS, CXCR4, SOCS3, ANXA4, CCL2, BDKRB1, PRODH, NFKBIA, SLC12A1, ADCY6, IL21, SLC29A1, CD209, MYL12A, DBI, TGFB1,
CCND1, MAP1LC3B, CCL13, MLH1
